Pathway: BIOCARTA_DREAM_PATHWAY
Species: Rattus norvegicus
Database: MSigDB C2, Enrichment Map gene sets
Note: members projected from human orthologs

Genes (10):
- Prkacb (protein kinase cAMP-activated catalytic subunit beta)
- Prkar1b (protein kinase cAMP-dependent type I regulatory subunit beta)
- Creb1 (cAMP responsive element binding protein 1)
- Kcnip3 (potassium voltage-gated channel interacting protein 3)
- Prkar2a (protein kinase cAMP-dependent type II regulatory subunit alpha)
- Fos (Fos proto-oncogene, AP-1 transcription factor subunit)
- Prkar2b (protein kinase cAMP-dependent type II regulatory subunit beta)
- Mapk3 (mitogen activated protein kinase 3)
- Oprk1 (opioid receptor, kappa 1)
- Jun (Jun proto-oncogene, AP-1 transcription factor subunit)
